Cell type: Macrophage, Nerve, Glioma
Species: Homo sapiens
Database: CellMarker 2.0
Cell Ontology: CL:0000235
Papers: CD163, a novel therapeutic target, regulates the proliferation and stemness of glioma cells via casein kinase 6. Oncogene 2019 (PMID 30258108)
Tissue: Nerve
Condition: Glioma

Marker genes (1):
- CD163 (CD163 molecule): experiment (PMID 30258108)
